Organism: Homo sapiens
Source: Enrichr library lncHUB lncRNA Co-Expression
Set type: genes whose expression correlates most with the named gene across public RNA-seq samples
Resource: https://amp.pharm.mssm.edu/lnchub/

Genes (100):
HTRA3, METRNL, FGD5, TMEM239, TWIST2, CCN5, FSTL1, FTMT, TNXB, GPIHBP1, WNT10B, MEDAG, BARHL2, FLRT2, XPNPEP2, PTX3, SGCG, EXOSC7, DPT, SVEP1, CLMP, FBLN2, VEGFD, RADIL, CCDC80,
MAP1LC3C, ALDH1A2, SCARA5, CPXM1, ADGRD1, PLAC9, GLIPR2, KCNS2, PI16, EMILIN2, THBD, LYVE1, C1R, CDC42EP2, MYF5, JDP2, OSR2, MS4A4A, MMD, GRK5, DEPP1, CD248, COL6A6, ARHGAP28, MFAP5,
C20orf141, CLEC3B, ADAMTS5, DDR2, FOLR2, FGF16, PMP22, PXN, ELN, GFPT2, PCOLCE2, CPZ, CD300LG, C17orf58, AIMP1, ABCA8, TGFBR3, HSPA12B, SSTR4, CALHM2, SNX21, GPR78, C1QTNF2, EBF1, RECK,
LRRC17, FAM194C, GAS1, ABCA9, SMURF2, PODN, CHRDL1, RAB3IL1, PALM, DIRC1, DCN, F13A1, LGI2, ECM2, PTGIS, CD209, HIC1, FBN1, OPRPN, ACVRL1, CFD, BMP1, MFAP4, ADAM33, EBF2

Gene list: LINC01028
